MP_ABNORMAL_HINDBRAIN_DEVELOPMENT
Mus musculus, MSigDB 2026.2.Mm, Mammalian Phenotype Ontology

anomaly in the formation or pattering of the caudal region of the brain

Exact source: MP:0006108

Members (169):
Slc39a4, Apc, Cab39, Ahi1, Tbata, Ctnna2, Casp3, Pou1f1, Erbb3, Acp2, Cadps2, Vldlr, Foxo1, Gnb1l, Afdn, Inpp4a, Zic1, Lgi1, Cacna1a, Map1b, Pax5, Tmem176b, Lhx1, Lmnb2, Pex2,
Plcb4, Hira, Gli2, Chmp1a, Ldb1, Srrm3, Dync2li1, Ptf1a, Shh, Ntrk2, Rad9a, Adam10, Rdh10, Msx2, Cyp26a1, Skor2, Hibch, Nfia, Sfmbt2, Tgif1, Unc5c, Chchd1, Astn1, Otx1, Bdnf,
Ass1, Faf2, Egr1, Dennd1a, Npas3, Det1, Chd7, Pole4, Smad2, Cacna2d2, Foxc1, Mid1, Rgl1, Dscam, Alg10, Fhod3, Khdrbs1, Ephb4, Ccnf, Plxnb2, Zfp423, Myh10, Marveld1, Pax6, Rpl27a,
Egr2, En1, Zbtb18, Cdk5, Slc30a9, Htt, Cxcr4, Pomk, Fign, Dlc1, Junb, Cers1, Cep290, Rogdi, Pura, Neurod4, Tulp3, Zmym2, B4galt2, Dner, Kcnj6, Nr6a1, Reln, Got2, Met,
Grhl2, Uqcc3, Pomgnt1, Scn8a, Atoh1, Dab1, Abl1, Pkdcc, Cxcl12, Rora, Egfr, Zic4, Gbx2, Lmx1a, Nfib, Thra, Pigq, Ift172, Emsy, Hoxa2, Cend1, Sufu, Numb, En2, Galt,
Slc35b4, Neurog2, Glmn, Lipt2, Creld1, Grid2, Nr1d1, Gnpat, Sass6, Hoxb2, Zic2, Gas1, Serpine2, Fbxo41, Sun1, Micu1, Ipo9, Bmp4, Gsx2, Lrp8, Rnf31, Gli3, Ccnd2, Actr5, Ankmy2,
Lmx1b, Otx2, Olig2, Fkrp, Foxp2, Kitl, Ift43, Wnt1, Ift88, Frs2, Hoxb1, Taf12, Gpr37l1, Mafb, Trp53, Hoxa1, Fbln1, Sox4, Atp1b3
